# trimming of terminal mannose on B branch (GO:0036509)

Organism: Homo sapiens
Source: miEAA, GO Annotations indirect mature

microRNAs (3):
hsa-miR-1-3p, hsa-miR-335-5p, hsa-miR-125b-5p
